Organism: Mus musculus
Source: MSigDB 2026.2.Mm, Mammalian Phenotype Ontology

Members (19):
- Pate4 (prostate and testis expressed 4)
- Wfs1 (wolframin ER transmembrane glycoprotein)
- Six6 (sine oculis-related homeobox 6)
- Cyp19a1 (cytochrome P450, family 19, subfamily a, polypeptide 1)
- Afp (alpha fetoprotein)
- Oprm1 (opioid receptor, mu 1)
- Ggt1 (gamma-glutamyltransferase 1)
- Esr2 (estrogen receptor 2 (beta))
- Esr1 (estrogen receptor 1 (alpha))
- Grm7 (glutamate receptor, metabotropic 7)
- Chrm2 (cholinergic receptor, muscarinic 2, cardiac)
- Tgm4 (transglutaminase 4 (prostate))
- Iftap (intraflagellar transport associated protein)
- Olfm1 (olfactomedin 1)
- Dmrta1 (doublesex and mab-3 related transcription factor like family A1)
- Semg1 (semenogelin 1)
- Adamtsl2 (ADAMTS-like 2)
- Dcaf8 (DDB1 and CUL4 associated factor 8)
- Fos (Fos proto-oncogene, AP-1 transcription factor subunit)

Gene list: MP_ABNORMAL_COPULATION_BEHAVIOR
any behavioral anomaly in the act of sexual union that normally enables the transfer of ejaculate (sperm) from male to female, sometimes resulting in the fertilization of an egg
Exact source: MP:0009697
